# Fleck corneal dystrophy

Organism: Danio rerio
Source: Alliance of Genome Resources disease annotations
Evidence codes: IEA electronic annotation

A stromal dystrophy that is characterized by numerous tiny, dot-like white flecks scattered in all layers of the corneal stroma and that has material basis in heterozygous mutation in the PIKFYVE gene on chromosome 2q34.

Associated genes (1):
- pikfyve (phosphoinositide kinase, FYVE finger containing): implicated via orthology, IEA based on PIKFYVE (Hsa)

Identifier: DOID:0060448
Synonyms: CFD; FCD; Francois-Neetens corneal dystrophy, speckled or flecked; Francois-Neetens speckled corneal dystrophy; PIKFYVE-RELATED CONDITION
Parent terms: is a stromal dystrophy
